Organism: Mus musculus
Source: miEAA, miRWalk GO mature

microRNAs (14):
mmu-miR-149-5p, mmu-miR-15a-5p, mmu-miR-351-5p, mmu-miR-26a-5p, mmu-miR-17-5p, mmu-miR-425-5p, mmu-miR-298-5p, mmu-miR-541-5p, mmu-miR-297a-5p, mmu-miR-136-5p, mmu-miR-301b-3p, mmu-miR-122-5p, mmu-let-7b-5p, mmu-miR-340-5p

microRNA set: GO0031396 regulation of protein ubiquitination
